Organism: Homo sapiens
Source: Enrichr library Rummagene transcription factors
Set type: gene sets mined from supplementary tables of open-access papers
Resource: https://rummagene.com/

Genes (31):
- ABCC3 (ATP binding cassette subfamily C member 3)
- METTL2B (methyltransferase 2B, tRNA N3-cytidine)
- SAP30BP (SAP30 binding protein)
- SEC14L1 (SEC14 like lipid binding 1)
- PITPNC1 (phosphatidylinositol transfer protein cytoplasmic 1)
- AMZ2 (archaelysin family metallopeptidase 2)
- UBE2O (ubiquitin conjugating enzyme E2 O)
- DHX40 (DEAH-box helicase 40)
- PRKCA (protein kinase C alpha)
- TEX14 (testis expressed 14, intercellular bridge forming factor)
- MMD (monocyte to macrophage differentiation associated)
- PCTP (phosphatidylcholine transfer protein)
- METTL2A (methyltransferase 2A, tRNA N3-cytidine)
- CYTH1 (cytohesin 1)
- MILR1 (mast cell immunoglobulin like receptor 1)
- TNRC6C (trinucleotide repeat containing adaptor 6C)
- CDC42EP4 (CDC42 effector protein 4)
- NUP85 (nucleoporin 85)
- GNA13 (G protein subunit alpha 13)
- MAP2K6 (mitogen-activated protein kinase kinase 6)
- RGS9 (regulator of G protein signaling 9)
- MED13 (mediator complex subunit 13)
- SLC39A11 (solute carrier family 39 member 11)
- PPM1E (protein phosphatase, Mg2+/Mn2+ dependent 1E)
- YPEL2 (yippee like 2)
- TANC2 (tetratricopeptide repeat, ankyrin repeat and coiled-coil containing 2)
- MARCHF10 (membrane associated ring-CH-type finger 10)
- TTYH2 (tweety family member 2)
- DNAH17 (dynein axonemal heavy chain 17)
- MSI2 (musashi RNA binding protein 2)
- SDK2 (sidekick cell adhesion molecule 2)

Gene list: PMC9691628-41598 2022 24642 MOESM1 ESM.pdf-231-ZNF652 ZNF652
Study: PMC9691628
